microRNA set: GO0005978 glycogen biosynthetic process
Species: Mus musculus
Database: miEAA, miRWalk GO mature

microRNAs (6):
mmu-let-7b-5p, mmu-miR-101a-3p, mmu-miR-122-5p, mmu-miR-149-5p, mmu-miR-362-5p, mmu-miR-709
